Cell type: Thymocyte, Thymus
Species: Mus musculus
Database: CellMarker 2.0
Cell Ontology: CL:0000893
Papers: Reversal of the abnormal development of T cell subpopulations in the thymus of autoimmune MRL-lpr/lpr mice by a polyamine biosynthesis inhibitor. Autoimmunity 1992 (PMID 1472637) | Qa-2 expression in the adult murine thymus. A unique marker for a mature thymic subset. Journal of immunology (Baltimore, Md. : 1950) 1989 (PMID 2642507) | Functional and phenotypic analysis of thymocytes in SCID mice. Evidence for functional response transitions before and after the SCID arrest point. Journal of immunology (Baltimore, Md. : 1950) 1993 (PMID 8376791)
Tissue: Thymus
Condition: normal

Marker genes (9):
- Cd24a (CD24a antigen): reported as HSA; experiment (PMID 8376791)
- Cd4 (CD4 antigen): experiment (PMID 1472637, 8376791)
- Cd44 (CD44 antigen): experiment (PMID 8376791)
- Cd5 (CD5 antigen): experiment (PMID 8376791)
- CD8: experiment (PMID 1472637)
- IL-2R alpha: experiment (PMID 8376791)
- Klrb1c (killer cell lectin-like receptor subfamily B member 1C): reported as NK1.1; experiment (PMID 8376791)
- Ly6a (lymphocyte antigen 6 family member A): reported as Sca-1; experiment (PMID 8376791)
- QA-2: experiment (PMID 2642507)
